# purine-specific mismatch base pair DNA N-glycosylase activity

Organism: Rattus norvegicus
Source: Gene Ontology annotations
Aspect: molecular function
Evidence codes: IBA biological aspect of ancestor; IEA electronic annotation; ISO sequence orthology; ISS sequence or structural similarity

Catalysis of the removal of purines present in mismatches, especially opposite oxidized purines, by cleaving the N-C1' glycosidic bond between the target damaged DNA base and the deoxyribose sugar. The reaction releases a free base and leaves an apurinic (AP) site.

Genes annotated directly (2):
- Mutyh (mutY DNA glycosylase): enables, IEA; ISS; IBA; ISO
- Pcna (proliferating cell nuclear antigen): enables, IEA; ISO

Identifier: GO:0000701
Parent terms: is a mismatch base pair DNA N-glycosylase activity
